Norovirus Hu/GII.4/Woonona/NSW3309/2012/AU full_polyprotein 1..1699
Homo sapiens, Enrichr library Virus-Host PPI P-HIPSTer 2020

Set type: human proteins that interact, or are predicted to interact, with a virus or viral protein
Resource: http://phipster.org/

Genes (58):
ABL1, AP2A1, APP, ATM, BAG3, BRCA1, CALR, CBX5, CD8A, CDK2, CFTR, CSNK2A1, CTNNB1, CUL1, CUL3, DIAPH1, EGFR, ELAVL1, EP300, ESR1, EVL, EZR, F10, FASLG, FN1,
GRB2, HSP90AA1, HSP90AB1, LILRB1, NPM1, PAICS, PFAS, PLEC, PRSS1, SFN, SQSTM1, SRC, SRPK2, STAT1, STAT3, SUMO2, TAP2, TARS1, TERF1, TERF2, TK1, TP53, TRAF2, TRIB3, VARS1,
VCAM1, VCP, YWHAB, YWHAE, YWHAG, YWHAH, YWHAQ, YWHAZ
